Organism: Homo sapiens
Source: Probes & Drugs

Targets (17):
- HKDC1 (hexokinase domain containing 1): biochemical pActivity 5.4
- APAF1 (apoptotic peptidase activating factor 1): biochemical pActivity 5.83
- KMT2A (lysine methyltransferase 2A): biochemical pActivity 4.75
- POLB (DNA polymerase beta): biochemical pActivity 5.65
- UBA2 (ubiquitin like modifier activating enzyme 2): biochemical pActivity 5.87
- HSP90AA1 (heat shock protein 90 alpha family class A member 1): biochemical pActivity 5.79
- RORC (RAR related orphan receptor C): biochemical pActivity 5.22
- SAE1 (SUMO1 activating enzyme subunit 1): biochemical pActivity 5.87
- MAPT (microtubule associated protein tau): biochemical pActivity 5.55
- HTT (huntingtin): biochemical pActivity 5.25
- NPSR1 (neuropeptide S receptor 1): biochemical pActivity 5.1
- FBXO3 (F-box protein 3): biochemical pActivity 6.55
- L3MBTL1 (L3MBTL histone methyl-lysine binding protein 1): biochemical pActivity 6.05
- BLM (BLM RecQ like helicase): biochemical pActivity 4.65
- MAPK1 (mitogen-activated protein kinase 1): biochemical pActivity 4.7
- MEN1 (menin 1): biochemical pActivity 4.95
- PKM (pyruvate kinase M1/2): biochemical pActivity 4.4

Compound: PD231595
